Disease: primary ovarian insufficiency 13
Species: Mus musculus
Database: Alliance of Genome Resources disease annotations
Description: A primary ovarian insufficiency that has material basis in homozygous mutation in the MSH5 gene on chromosome 6p21.
Identifier: DOID:0080870
Synonyms: POF13; premature ovarian failure 13
Parent terms: is a autosomal recessive disease; is a primary ovarian insufficiency
Evidence codes: IEA electronic annotation; TAS traceable author statement

Associated genes (1):
- Msh5 (mutS homolog 5): implicated, TAS (Msh5<em1Jzc>) PMID:28175301 | implicated via orthology, IEA based on MSH5 (Hsa)
